Organism: Mus musculus
Source: singleCellBase
Tissue: Liver

Markers, PMID 32075962 (1):
Lyz2

Markers, PMID 32075962 (1):
Lyz2

Cell type: Leukocytes, Liver
Papers: Cellular deconvolution of GTEx tissues powers discovery of disease and cell-type associated regulatory variants
